regulation of leukocyte adhesion to arterial endothelial cell
Mus musculus, Gene Ontology annotations

Any process that modulates the frequency, rate or extent of leukocyte adhesion to arterial endothelial cell.

Identifier: GO:1904997
Parent terms: is a regulation of leukocyte adhesion to vascular endothelial cell
Regulates: regulates leukocyte adhesion to arterial endothelial cell
Child terms with annotated genes: negative regulation of leukocyte adhesion to arterial endothelial cell (1); positive regulation of leukocyte adhesion to arterial endothelial cell (5)
Aspect: biological process
Evidence codes: IMP mutant phenotype

Genes annotated directly (1):
- Zdhhc21 (zinc finger, DHHC domain containing 21): involved in, IMP PMID:27653213

Further genes annotated to more specific terms (6):
Epha4, Efnb2, Tnf, Klf4, Alox5, Sell
